Organism: Mus musculus
Source: Alliance of Genome Resources disease annotations
Evidence codes: IEA electronic annotation

Associated genes (1):
- Kcne2 (potassium voltage-gated channel, Isk-related subfamily, gene 2): implicated via orthology, IEA based on KCNE2 (Hsa)

Disease: long QT syndrome 6
A long QT interval syndrome that has material basis in dominant inheritance of mutation in the KCNE2 gene on chromosome 21q22.11.
Identifier: DOID:0110648
Synonyms: LQT6
Parent terms: is a autosomal dominant disease; is a digenic disease; is a long QT syndrome
